microRNA set: Nab1
Species: Mus musculus
Database: miEAA, miRTarBase mature

microRNAs (18):
mmu-miR-1903, mmu-miR-207, mmu-miR-218-5p, mmu-miR-3108-5p, mmu-miR-466d-5p, mmu-miR-466h-5p, mmu-miR-466i-5p, mmu-miR-466j, mmu-miR-466k, mmu-miR-466l-5p, mmu-miR-466m-5p, mmu-miR-466n-5p, mmu-miR-5101, mmu-miR-592-5p, mmu-miR-669m-5p, mmu-miR-669n, mmu-miR-694, mmu-miR-875-3p
